# long-term synaptic depression

Organism: Sus scrofa
Source: Gene Ontology annotations
Aspect: biological process
Evidence codes: IBA biological aspect of ancestor; IEA electronic annotation

A process that modulates synaptic plasticity such that synapses are changed resulting in the decrease in the rate, or frequency of synaptic transmission at the synapse.

Genes annotated directly (3):
- SLC24A1 (solute carrier family 24 member 1): involved in, IBA
- SLC24A2 (solute carrier family 24 member 2): involved in, IBA
- SORCS2 (sortilin related VPS10 domain containing receptor 2): involved in, IEA

Identifier: GO:0060292
Synonyms: long term synaptic depression
Parent terms: is a regulation of synaptic plasticity; is a negative regulation of synaptic transmission
